Organism: Homo sapiens
Source: Harmonizome dataset Reactome Pathways 2024
Set type: pathway
Association: protein-pathway associations from curated pathways
Measurement: association by literature curation

Genes (24):
- AGRN (agrin)
- GLB1 (galactosidase beta 1)
- GLB1L (galactosidase beta 1 like)
- GLB1L2 (galactosidase beta 1 like 2)
- GLB1L3 (galactosidase beta 1 like 3)
- GPC1 (glypican 1)
- GPC2 (glypican 2)
- GPC3 (glypican 3)
- GPC4 (glypican 4)
- GPC5 (glypican 5)
- GPC6 (glypican 6)
- GUSB (glucuronidase beta)
- HGSNAT (heparan-alpha-glucosaminide N-acetyltransferase)
- HPSE (heparanase)
- HPSE2 (heparanase 2 (inactive))
- HSPG2 (heparan sulfate proteoglycan 2)
- IDS (iduronate 2-sulfatase)
- IDUA (alpha-L-iduronidase)
- NAGLU (N-acetyl-alpha-glucosaminidase)
- SDC1 (syndecan 1)
- SDC2 (syndecan 2)
- SDC3 (syndecan 3)
- SDC4 (syndecan 4)
- SGSH (N-sulfoglucosamine sulfohydrolase)

Gene set: HS-GAG degradation
Link: https://reactome.org/PathwayBrowser/#/R-HSA-2024096
